Organism: Schizosaccharomyces pombe
Source: PomBase single-locus phenotype annotations

Genes whose perturbation gives this phenotype (1):
- prp11 (ATP-dependent RNA helicase Prp11): prp11-DAAD (amino_acid_mutation, Not assayed or wild type, Other) PMID:14713954; prp11-AEAD (amino_acid_mutation, Not assayed or wild type, Other) PMID:14713954

Phenotype: normal ATP binding
A molecular function phenotype in which occurrence of ATP binding by a gene product (usually a protein) in a mutant is normal (i.e. indistinguishable from wild type).
Identifier: FYPO:0003673
Parent terms: is a normal molecular function; is a binding phenotype
